Set: MED28
Species: Homo sapiens
Database: Harmonizome dataset Pathway Commons Protein-Protein Interactions
Description: mediator complex subunit 28.  (NCBI Entrez Gene Database, 80306)
Link: http://www.ncbi.nlm.nih.gov/gene/80306
Set type: interacting protein
Association: protein-protein associations from low-throughput or high-throughput protein-protein interaction data
Measurement: association by data aggregation

Genes (196):
ABL2, ACIN1, AFF1, AFF4, AHCTF1, AIFM1, ANAPC1, ANAPC2, ANAPC5, APOD, ARHGEF5, AZGP1, BAG2, BTK, CCAR1, CCNC, CCNT1, CCNT2, CCT3, CCT4, CDC23, CDK11B, CDK19, CDK8, CDK9,
CHD9, CLU, CMSS1, DCD, DDB1, DDX20, DDX21, DDX31, DDX39B, DDX3X, DDX50, DDX52, DICER1, DIMT1, DLG4, DNAJA1, DNALI1, DNM2, EAF1, EAF2, EEF1A1, EIF4A1, ELAVL1, ELL, ELL2,
ERC1, EXOC4, FBL, FBXW7, FYN, GCN1, GPN3, GRB2, HAUS7, HCFC1, HCK, HDAC6, HERC2, HNRNPF, HNRNPM, HSPA1L, HSPA9, HSPD1, IPO4, KANSL3, KLHL12, KPNA2, KPNA4, LCK, LMNA,
LUC7L3, MAGEA11, MAGI3, MED1, MED10, MED11, MED12, MED13, MED13L, MED14, MED15, MED16, MED17, MED18, MED19, MED20, MED21, MED22, MED23, MED24, MED25, MED26, MED27, MED29, MED30,
MED31, MED4, MED6, MED7, MED8, MED9, MSH6, MYBBP1A, NEBL, NEDD4L, NF2, NOC4L, NOL8, NOLC1, NONO, NOP56, NOP58, NPHP1, NPM1, NRF1, NUMA1, OSTF1, P3H1, P4HB, PIK3R1,
PIK3R2, PIP, PLCG2, PNN, POLR2A, POLR2B, POLR2C, POLR2D, POLR2E, POLR2F, POLR2G, POLR2H, POLR2I, POLR2J, POLR2K, POLR2L, PPIG, PRMT6, PRP4K, PRPF19, PSTPIP1, PTBP1, PUF60, RANGAP1, RBM39,
RCOR1, RECQL5, RNPS1, RPAP2, RSL1D1, RUVBL1, SASH1, SH3PXD2A, SMC4, SMN2, SNRPD1, SNX9, SRC, SRSF3, STAM, TADA2A, TAF1, TAF10, TAF15, TAF2, TAF4, TAF4B, TAF5, TAF6, TAF7,
TARDBP, TCOF1, TEC, TMLHE, TMPO, TRIP4, TRMT112, TTN, U2SURP, UBB, UBC, UBR5, UBTF, USHBP1, WWTR1, YAP1, YES1, ZBTB9, ZC3H13, ZCCHC10, ZNF281
